Organism: Homo sapiens
Source: TransmiR v3, ChIP-seq

Level 1: binding at a predicted promoter (34):
hsa-mir-1-1, hsa-mir-4683, hsa-mir-1302-10, hsa-mir-7-3, hsa-mir-2276, hsa-mir-10396b, hsa-mir-133a-2, hsa-mir-4671, hsa-mir-6770-1, hsa-mir-8083, hsa-mir-568, hsa-mir-4796, hsa-mir-3180-3, hsa-mir-3614, hsa-mir-615, hsa-mir-6511a-1, hsa-mir-10522, hsa-mir-29c, hsa-mir-596, hsa-mir-6859-3, hsa-mir-3185, hsa-mir-10397, hsa-mir-29b-2, hsa-mir-6724-2, hsa-mir-6724-4,
hsa-mir-12136, hsa-mir-4520-1, hsa-mir-1302-2, hsa-mir-11399, hsa-mir-9-2, hsa-mir-146b, hsa-mir-3180-1, hsa-mir-6770-3, hsa-mir-6859-1

Level 2: binding at a promoter supported by high-throughput data (11):
- hsa-let-7e
- hsa-mir-125a
- hsa-mir-196a-1
- hsa-mir-196b
- hsa-mir-3140
- hsa-mir-3174
- hsa-mir-3175
- hsa-mir-4323
- hsa-mir-4453
- hsa-mir-8063
- hsa-mir-99b

Transcription factor: ZNF596 (zinc finger protein 596)
